# NB4

Organism: Homo sapiens
Source: Harmonizome dataset Achilles Cell Line Gene Essentiality Profiles
Set type: cell line
Association: gene-cell line associations by sensitivity of cell line to gene knockdown
Measurement: relative cell proliferation

Increased fitness (199):
H2BC18, NEK11, CUL3, ZNF84, H2BC5, GRM8, HSD3BP4, NUP54, SYT9, H2BP1, ZNF83, CLEC3B, PHF23, RPE, MDFI, PRP4K, ZNF773, ZIC5, DTX2, ARHGDIB, ZFYVE16, RAPGEFL1, FCGR2B, DNAI7, HSD17B10,
CDC7, PPP1R16A, IL10RB, ICOS, CSNK1A1, OR10S1, IRAK4, PRG3, H2AC13, ZC3HC1, MAP3K1, ARPC1A, DOCK5, YAP1, SPARC, TOP2A, RHBDL1, DNAJB4, ADPRH, H4C13, TFDP2, SCARF1, IFNGR1, IL18, ZNF747,
BOK, OTX2, RAB22A, HOXB4, DUS1L, ZNF37A, MAD2L1, MLC1, TTF2, GUCA2A, KLF15, GALE, HTR1E, ATG4B, ATPAF2, MORC3, CRK, CCNI, GPX1, ATF4, COQ3, BCL7C, PEX12, TRAPPC8, DEFB1,
VTI1A, AKR1B1, NUP58, ABLIM1, ST8SIA1, HSPA1B, CYP11B2, MRPL12, FCGR2A, COL5A2, H1-10, ZNF436, IGFBP4, HOMEZ, IGBP1, RNF152, PPP3CB, CACNB4, NDUFA1, QSOX1, H3C4, ADAM29, IDE, CHEK2P2, TPSG1,
CD163, AAK1, S100A4, ZSCAN20, GNAQ, FGFR1, ZNF207, TSLP, SLC6A9, ZNF143, PCDHGB1, CRP, ZNF696, CRY1, MAP3K13, ETFDH, CCDC71, TRPM6, SLCO1B7, MIS18BP1, SYT1, LANCL2, NDUFA11, RXRG, NR1H2,
RAN, AP3D1, ALDOA, FLT1, CASP8AP2, SLC16A4, TXNRD1, AIFM3, UTP4, PTPN11, H1-7, ZNF48, LAMB3, E2F3, UBR1, HDGFL3, TRPV5, LYN, CSF3R, NEIL2, LMO1, CNGB3, S100A6, CAPS2, CD46,
F9, SNRPF, PDE1A, TAAR6, SLC22A12, HCK, NKX2-2, RPL6, OSR2, DAP, ICMT, ZNF398, GCKR, PHKG2, KCNT2, PPRC1, FNTA, PTP4A2, EIF3J, CLEC7A, GTF3C1, HCCS, ZNF576, ELAVL1, HYAL1,
CXCR3, DCTN1, FAM13A, ZFP62, NDUFS7, CD7, ACTR2, SLC23A1, IFT54, EDAR, CST2, ATG4C, LAMA3, MED17, FCRL5, XAB2, TK1, SULT1C4, CELA2A, HABP2, AFG3L1P, PRKN, SSB, ATP6V1H

Decreased fitness (212):
LCK, RERG, ZNF433, DMBT1, PCDH15, GLP2R, UROD, PDE7B, CCNL1, ACKR5, STX19, RYK, MED16, SLK, UCP3, MEST, RNF145, OR51F2, CXCR2, GDPD2, CELF2, ULBP3, GALR2, FGD4, OR2G3,
COG2, ADAM22, MMP13, SLC22A13, SEC22C, GYS2, TSTD2, CLCA4, TMED6, CD200R1, NGB, MBOAT7, ILK, PDCD6IP, CNTFR, FOXL2, SEC23B, LIPE, OR1N2, POLL, KCNJ11, GATM, EPCAM, GNPTAB, KDR,
GPR151, ZNF208, TRIM24, ULBP1, TAS1R2, TFAP4, PRR15L, EEF1D, PDE6G, HNRNPH3, IFNA8, RAP2A, IFNA2, SPINK1, ZBTB24, SORBS1, NPRL2, ELAVL2, OGFOD1, CYP26A1, PCSK4, CEBPD, PKMYT1, HEY2, FBXL5,
ITGA6, ACTR6, HLX, NFRKB, KAT2B, ANKFY1, INTS3, NME6, NOP16, MATN3, AMY2B, KDM5D, RNF7, FAS, GPR183, CXCL2, MICA, RASD2, EBF1, RSAD1, HES4, SETBP1, POT1, ARSA, BRF2,
SLC35H1, FMNL1, FOXR1, SLC30A1, DCTN4, SLC10A6, FBH1, ASAH2, AXIN2, EVPL, CARM1, ZNF676, KRT79, PSMC4, CCR8, FOXD3, TFPI, MAP2K4, FGD1, DDIT4, FURIN, CHN2, GLT8D1, AEBP1, SLC19A2,
ZNF43, OR51V1, SPHK1, RBM19, RASGRP3, SATL1, SOX30, PGF, TRAIP, TWF2, PLCB4, STEAP3, THADA, BAZ2B, CTU1, ALG8, ZNF599, GJA1, CD320, ATIC, HLA-E, CD34, MCHR1, PDK2, ZNF100,
CHRD, OSGEP, MICU1, BRSK1, IFNA4, USP18, PLXNA1, SAFB, SPSB1, MYO18A, OTUD7B, RABEP1, CCR10, PSAP, ACAT1, ITGA9, P2RY10, MFN1, CNNM4, MAPK14, PDE4DIP, TCF3, RORA, MAP2K6, GTSE1,
NOX4, CD81, IRF2BPL, ALG6, CCNDBP1, SIRT2, ZNF239, SCN1A, DDHD2, SGIP1, HTR2B, MC3R, CYP2R1, GMPR, PPT1, SLC19A3, ESM1, DERA, DRG2, ENPP2, BIRC2, FLT3, AKR7A2P1, AKR7L, NAAA,
RNF19B, WNT10B, ATP2C2, MAP6, OR6B3, SLC17A4, MYBBP1A, FBXL20, NUAK1, IRF2BP2, KHDRBS2, EGFL6
